Organism: Homo sapiens
Source: TFLink, small- and large-scale evidence (part 2 of 2)

Targets, continued:
MRPS31, MRPS34, MRPS6, MRRF, MRS2, MRTO4, MSH3, MSI2, MSMO1, MST1, MSX2, MT2A, MTA2, MTA3, MTBP, MTCH1, MTCL1, MTDH, MTERF1, MTERF4, MTG1, MTG2, MTHFR, MTHFS, MTHFSD,
MTIF2, MTIF3, MTLN, MTMR10, MTMR2, MTOR, MTPN, MTR, MTRES1, MTREX, MTRF1, MTRNR2L8, MTRR, MTTP, MTUS2, MUC13, MUTYH, MVD, MVK, MXD1, MXI1, MYB, MYBL1, MYCBP2, MYCL,
MYCN, MYG1, MYL5, MYLIP, MYO10, MYO18A, MYO19, MYO1B, MYO5B, MYO5C, MYOM3, MYRF, MYZAP, MZF1, MZT1, MZT2A, N4BP1, N4BP3, NAA16, NAA30, NAA38, NAA40, NAA80, NABP1, NABP2,
NACA, NADK, NADK2, NAE1, NAF1, NAGK, NAGLU, NAGPA, NANOS1, NANS, NAPEPLD, NAPRT, NAT10, NBAS, NBN, NBPF1, NCAPD2, NCAPD3, NCAPH, NCBP2, NCBP2AS2, NCEH1, NCKAP1, NCLN, NCOA4,
NCOA5, NCOA6, NCOA7, NCOR2, NCSTN, NDC80, NDE1, NDUFA10, NDUFA13, NDUFA5, NDUFA6, NDUFA7, NDUFAB1, NDUFAF1, NDUFAF3, NDUFAF5, NDUFAF6, NDUFAF7, NDUFB1, NDUFB7, NDUFC1, NDUFC2, NDUFC2-KCTD14, NDUFS3, NDUFS4,
NDUFS6, NDUFS7, NDUFV1, NDUFV2, NDUFV3, NEBL, NECAB3, NEDD4, NEDD4L, NEK1, NEK10, NELFB, NELFCD, NELFE, NENF, NEO1, NET1, NEU1, NEURL2, NEURL3, NEURL4, NFATC4, NFE2L1, NFE2L2, NFE2L3,
NFIA, NFIB, NFIX, NFKB2, NFKBIA, NFKBIB, NFKBID, NFKBIZ, NFX1, NFXL1, NFYB, NGLY1, NGRN, NHEJ1, NHLRC1, NHS, NIF3L1, NIP7, NIPA1, NIPAL3, NIPBL, NIPSNAP2, NIT1, NIT2, NKAIN1,
NKAIN4, NKD2, NKIRAS2, NKTR, NKX2-1, NLE1, NLK, NLRP1, NME1, NME2, NME3, NME4, NMNAT1, NMRK1, NNT, NOAZFP, NOC3L, NOC4L, NOCT, NOL11, NOLC1, NOM1, NOP10, NOP14, NOP56,
NOS1AP, NOS3, NOSIP, NOTUM, NOX5, NOXA1, NPAS1, NPC2, NPHP3, NPIPB2, NPLOC4, NPRL2, NPRL3, NPTN, NR0B2, NR1H2, NR2F1, NR3C1, NR3C2, NR4A1, NR4A3, NRBF2, NRF1, NRG2, NRL,
NSA2, NSD1, NSFL1C, NSG2, NSL1, NSMAF, NSMCE3, NSRP1, NSUN4, NSUN5, NT5C, NT5C2, NT5DC1, NT5DC2, NTMT1, NTPCR, NUB1, NUBPL, NUCB1, NUCLEOLIN, NUDCD1, NUDCD3, NUDT17, NUDT22, NUDT5,
NUDT9, NUF2, NUMB, NUMBL, NUP107, NUP133, NUP153, NUP214, NUP42, NUP43, NUP58, NUP88, NUS1, NUSAP1, NUTF2, NUTM1, NVL, NWD1, NXF1, NXN, NXNL2, NXT1, OAT, OAZ2, OBI1,
OBSCN-AS1, OCEL1, OCLN, ODAD1, ODAD3, ODC1, ODR4, OGFOD2, OGFOD3, OGG1, OIP5, OPA1, OPA3, OPLAH, OPRM1, ORC2, ORC3, ORC4, ORC5, ORMDL1, OSBP, OSBPL10, OSBPL11, OSBPL1A, OSBPL2,
OSBPL5, OSBPL8, OSER1, OSGEPL1, OSR2, OSTF1, OSTM1, OTUD3, OTUD4, OTUD6B, OTUD7A, OTUD7B, OTULIN, OTULINL, OVOL1, OXSM, OXSR1, OXTR, P2RX5, P3H1, P3H4, P4HA2, P4HB, P4HTM, PA2G4,
PABIR1, PABPC1, PABPN1, PACRG, PADI1, PADI2, PAF1, PAFAH1B2, PAFAH2, PAG1, PAICS, PAIP1, PAK1, PAK2, PAK6, PALB2, PAN2, PANK3, PAPOLA, PARG, PARK7, PARL, PARP1, PARP12, PARP16,
PARP3, PARP6, PATL1, PATL2, PATZ1, PAWR, PAXBP1, PAXIP1, PBRM1, PBX1, PBX3, PCBP1, PCBP2, PCCA, PCCB, PCDH1, PCDH9, PCED1A, PCGF1, PCID2, PCK2, PCM1, PCMT1, PCMTD1, PCMTD2,
PCNA, PCSK6, PCYOX1, PCYOX1L, PCYT1A, PDAP1, PDCD10, PDCD2, PDCD6, PDCD6IP, PDE11A, PDE12, PDE3B, PDE6D, PDE7A, PDE8A, PDF, PDGFA, PDGFB, PDIA4, PDIA5, PDIA6, PDK1, PDK2, PDK3,
PDLIM7, PDSS2, PDZD8, PEAK1, PELO, PELP1, PEMT, PEPD, PES1, PET117, PEX1, PEX10, PEX13, PEX14, PEX19, PEX3, PFAS, PFDN2, PFDN4, PFDN5, PFKM, PFN2, PGAM1, PGAP6, PGBD2,
PGBD4, PGF, PGGHG, PGM1, PGM2, PGRMC2, PGS1, PHAF1, PHB2, PHC1, PHF1, PHF12, PHF13, PHF19, PHF21A, PHF23, PHF3, PHF5A, PHF6, PHF7, PHIP, PHKB, PHLDA3, PHLPP1, PHPT1,
PHTF2, PHYH, PHYKPL, PI4KA, PIAS1, PIDD1, PIERCE1, PIGB, PIGBOS1, PIGC, PIGF, PIGG, PIGH, PIGK, PIGM, PIGN, PIGT, PIGW, PIGZ, PIK3CA, PIK3CB, PIK3R1, PIM1, PIM3, PIMREG,
PIN1, PINX1, PIP4K2C, PIP5K1C, PIP5KL1, PIPOX, PITHD1, PITPNA, PITPNM1, PITRM1, PITX1, PITX2, PIWIL4, PKDCC, PKIA, PKIB, PKIG, PKM, PKMYT1, PKN1, PKN2, PKN3, PKNOX1, PKP2, PKP4,
PLA2G12A, PLA2G15, PLA2G4D, PLAA, PLAAT4, PLCG2, PLCH1, PLD6, PLEKHA8, PLEKHF2, PLEKHG4, PLEKHH3, PLEKHJ1, PLK1, PLK2, PLK3, PLPP5, PLS1, PLSCR4, PLXDC1, PMAIP1, PMEL, PMM1, PMP22, PMPCA,
PMPCB, PMS1, PNKD, PNMT, PNPLA1, PNPLA6, PNPLA7, PNPLA8, PNRC1, PNRC2, POC1B, POC1B-GALNT4, POC5, POFUT2, POFUT3, POGZ, POLA1, POLD3, POLDIP3, POLE3, POLG, POLG2, POLK, POLL, POLM,
POLR2C, POLR2D, POLR2J3, POLR2L, POLR2M, POLR3A, POLR3B, POLR3E, POLR3G, POLR3GL, POLR3H, POLR3K, POM121, POMK, POMP, POMT1, PON2, POR, POU2F1, PPA1, PPARD, PPAT, PPDPF, PPFIA1, PPFIBP2,
PPHLN1, PPIA, PPIE, PPIL3, PPIL4, PPIP5K2, PPM1B, PPM1E, PPM1F, PPM1H, PPOX, PPP1CA, PPP1CB, PPP1R10, PPP1R12C, PPP1R13B, PPP1R14B, PPP1R16A, PPP1R21, PPP1R26, PPP1R35, PPP1R3D, PPP1R3E, PPP1R9B, PPP2CA,
PPP2CB, PPP2R1B, PPP2R5B, PPP3CA, PPP4R3A, PPP5C, PPP5D1P, PPP6C, PPP6R1, PPP6R3, PPRC1, PPWD1, PRADC1, PRAG1, PRC1, PRCC, PRCP, PRDM1, PRDM10, PRDM11, PRDM16, PRDM2, PRDX1, PRDX2, PRDX4,
PRDX6, PRELID2, PRELID3A, PRELID3B, PREPL, PRICKLE4, PRIM2, PRIMPOL, PRKAB1, PRKAB2, PRKACB, PRKAG1, PRKAG2, PRKAR1A, PRKAR1B, PRKCE, PRKCSH, PRKCZ, PRKD2, PRKDC, PRKN, PRKRIP1, PRMT2IP, PRMT5, PRMT9,
PRPF19, PRPF31, PRPF39, PRPF4, PRPSAP1, PRR13, PRR14L, PRR36, PRR5, PRR7, PRRC1, PRRG2, PRSS12, PRSS23, PRSS27, PRXL2B, PSEN1, PSMA1, PSMA2, PSMA5, PSMA7, PSMB10, PSMB3, PSMB4, PSMB6,
PSMB9, PSMC2, PSMC3, PSMC4, PSMD1, PSMD12, PSMD3, PSMD4, PSMD6, PSMF1, PSMG3, PSMG4, PSORS1C1, PSPH, PSTK, PTCD1, PTCH1, PTEN, PTGER4, PTGES3L, PTGS2, PTMA, PTOV1, PTP4A2, PTPA,
PTPDC1, PTPMT1, PTPN1, PTPN12, PTPN13, PTPRB, PTPRE, PTPRK, PTRH1, PTRH2, PTS, PURA, PURG, PUS1, PUS10, PUS7, PVALEF, PXK, PYCARD, PYCR2, PYGB, PYGO2, PYROXD1, PYROXD2, PYURF,
QDPR, QPCTL, QSOX1, QSOX2, QTMAN, QTRT1, R3HCC1, R3HDM2, RAB10, RAB11A, RAB11FIP3, RAB12, RAB18, RAB1A, RAB26, RAB27A, RAB34, RAB37, RAB3IL1, RAB43, RAB5A, RAB5B, RAB5C, RAB5IF, RAB6A,
RAB6B, RAB8A, RABAC1, RABEP1, RABEP2, RABGAP1L, RABGEF1, RABGGTA, RABGGTB, RABIF, RABL2B, RABL6, RAC2, RACK1, RAD21, RAD23B, RAD50, RAD51, RAD51D, RAD52, RAD54L, RAD9A, RAD9B, RAET1L, RAF1,
RAG1, RALBP1, RALGAPA1, RAN, RANBP2, RANBP3, RANBP6, RAP1GAP, RAP2A, RAP2B, RAP2C, RAPGEF3, RAPGEF4, RARS1, RARS2, RASA1, RASA2, RASAL1, RASAL2, RASGRF2, RASGRP1, RASGRP2, RASGRP4, RBBP4, RBBP5,
RBBP6, RBFOX2, RBKS, RBL2, RBM15B, RBM17, RBM18, RBM22, RBM27, RBM39, RBM42, RBM45, RBM48, RBM7, RBMS1, RBMXL1, RBPJ, RBSN, RCAN3, RCC1, RCC1L, RCC2, RCE1, RCHY1, RCN1,
RCN2, RCOR1, RCOR3, RECQL4, REEP5, RELCH, RER1, RERE, RESF1, RETREG2, RETSAT, REV1, REV3L, REX1BD, REXO2, REXO5, RFC2, RFC4, RFC5, RFK, RFLNA, RFX1, RFX2, RFX3, RFX7,
RGCC, RGMB, RGP1, RGS10, RGS5, RGS9BP, RHBDD1, RHBDD2, RHOBTB3, RHOF, RHOT2, RHPN1, RHPN2, RIC1, RIC8A, RIC8B, RIF1, RILP, RIMKLB, RIMOC1, RIN1, RING1, RINT1, RIOK1, RIOK2,
RIOK3, RIPK4, RIT1, RITA1, RMC1, RMDN3, RMND1, RNASE11, RNASE4, RNASEH1, RND3, RNF111, RNF114, RNF123, RNF130, RNF139, RNF14, RNF145, RNF157, RNF166, RNF167, RNF187, RNF19A, RNF216, RNF217,
RNF26, RNF32, RNF40, RNF43, RNF6, RNF7, RNFT2, RNH1, RNPEPL1, ROGDI, ROR2, RORA, RPAIN, RPGR, RPGRIP1L, RPH3AL, RPL10A, RPL13A, RPL18A, RPL22, RPL23A, RPL27, RPL27A, RPL28, RPL29,
RPL31, RPL32, RPL35, RPL36, RPL36AL, RPL37, RPL5, RPL7A, RPL7L1, RPL8, RPL9, RPLP1, RPLP2, RPN1, RPN2, RPP14, RPP38, RPS13, RPS14, RPS15, RPS16, RPS17, RPS19, RPS24, RPS27,
RPS27A, RPS27L, RPS28, RPS29, RPS3A, RPS6KA1, RPS6KA5, RPS6KC1, RPTOR, RPUSD1, RPUSD2, RPUSD4, RRAGC, RRAGD, RRM1, RRM2, RRM2B, RRP1, RRP12, RRP15, RRP1B, RRP8, RRP9, RSAD1, RSF1,
RSPH14, RSPH3, RSRC1, RSRP1, RSU1, RTF2, RTKN2, RTL10, RTN4, RTTN, RUFY1, RUNDC1, RUNX1, RUSF1, RUVBL2, RWDD1, RWDD2B, RWDD3, RYR3, S100A11, S100A14, S100A2, S100A6, S100PBP, SACK1B,
SACK1E, SACK1G, SACK1H, SACM1L, SACS, SAE1, SAMD4A, SAMD4B, SAMD5, SAMD9L, SAMM50, SANBR, SAP18, SAP30L, SAR1B, SARAF, SAT2, SAYSD1, SBDS, SBNO1, SCAF1, SCAF4, SCAMP1, SCAMP5, SCAND1,
SCAP, SCARB1, SCARB2, SCN5A, SCNN1G, SCO1, SCP2, SCYL2, SDCBP2, SDCCAG8, SDE2, SDF2L1, SDHAF2, SDHD, SEC13, SEC14L1, SEC16B, SEC22A, SEC22B, SEC22C, SEC23IP, SEC24B, SEC24C, SEC61B, SEC61G,
SECISBP2, SECTM1, SEH1L, SELENOH, SELENOI, SELENOK, SELENOS, SELENOW, SEMA3B, SEMA3C, SEMA3G, SEMA4A, SEMA6A, SEMA6B, SEMA6D, SENP1, SEPSECS, SEPTIN1, SEPTIN11, SEPTIN2, SEPTIN5, SEPTIN7, SEPTIN8, SEPTIN9, SERF2,
SERINC1, SERINC5, SERPINB5, SERPINE2, SERPINI1, SERTAD2, SERTAD3, SESN1, SET, SETD4, SETD9, SETDB2, SF3A2, SF3A3, SF3B5, SF3B6, SFR1, SFT2D1, SFT2D2, SFT2D3, SGK3, SGMS1, SGMS2, SGO2, SGPL1,
SGSM3, SGTB, SH2B1, SH3BGR, SH3BGRL2, SH3GLB2, SH3YL1, SHARPIN, SHB, SHBG, SHF, SHH, SHLD1, SHOC2, SHPK, SHROOM1, SIAH2, SIDT2, SIK2, SIK3, SIN3A, SINHCAF, SIPA1, SIRAL1, SIRAL2,
SIRT1, SIRT2, SIRT6, SKAP2, SKIC2, SKIC3, SKIC8, SKIDA1, SKIL, SLAIN1, SLBP, SLC12A2, SLC12A6, SLC12A7, SLC12A9, SLC15A4, SLC16A5, SLC16A9, SLC1A4, SLC1A5, SLC22A15, SLC22A5, SLC23A1, SLC24A1, SLC25A11,
SLC25A15, SLC25A23, SLC25A3, SLC25A37, SLC25A4, SLC25A40, SLC25A45, SLC25A51, SLC25A53, SLC25A6, SLC26A5, SLC27A1, SLC27A2, SLC27A4, SLC27A5, SLC29A4, SLC2A1, SLC2A8, SLC30A10, SLC30A5, SLC30A9, SLC31A1, SLC32A1, SLC33A1, SLC34A1,
SLC35B1, SLC35E3, SLC35F5, SLC35F6, SLC36A1, SLC37A3, SLC38A10, SLC38A7, SLC39A10, SLC39A13, SLC39A14, SLC39A3, SLC39A6, SLC39A8, SLC3A2, SLC41A3, SLC43A2, SLC44A1, SLC44A2, SLC45A4, SLC4A1AP, SLC4A2, SLC4A5, SLC52A2, SLC5A3,
SLC67A2, SLC6A19, SLC7A11, SLC7A6, SLC8B1, SLC9A2, SLCO2B1, SLF1, SLFN12L, SLIRP-OT1, SLTM, SLX4IP, SMAD4, SMAD5, SMAP1, SMAP2, SMARCA2, SMARCA4, SMARCC1, SMARCC2, SMARCD2, SMC4, SMC5, SMDT1, SMG5,
SMG7, SMIM12, SMIM26, SMIM29, SMIM32, SMIM36, SMKR1, SMNDC1, SMPDL3A, SMTN, SMYD5, SNAI1, SNAP23, SNAP29, SNAP47, SNAPC5, SND1, SNF8, SNRNP25, SNRPA, SNRPA1, SNRPC, SNRPD1, SNRPD2, SNRPD3,
SNRPE, SNRPF, SNU13, SNX1, SNX10, SNX13, SNX17, SNX18, SNX19, SNX27, SNX29, SNX30, SNX5, SNX8, SOCS2, SOD1, SOD2, SON, SORBS1, SORL1, SOS1, SOX12, SOX6, SOX7, SOX9,
SP1, SP3, SP4, SP5, SP8, SPACA6, SPAG7, SPATA13, SPATA20, SPATS2, SPCS1, SPECC1, SPECC1L, SPESP1, SPG21, SPG7, SPICE1, SPINDOC, SPINK2, SPINT2, SPMIP4, SPNS1, SPOP, SPOPL, SPPL3,
SPR, SPRED1, SPRED2, SPRY1, SPRY2, SPRY4, SPRYD4, SPRYD7, SPTAN1, SPTY2D1, SQOR, SQSTM1, SRCAP, SRCIN1, SRD5A3, SREK1, SREK1IP1, SRFBP1, SRGAP1, SRGAP3, SRI, SRP68, SRPK1, SRRM2, SRRM3,
SRSF10, SRSF2, SRSF4, SRSF5, SRSF9, SS18L1, SSBP2, SSC4D, SSH3, SSNA1, SSU72, SSX2IP, ST20, ST3GAL2, ST3GAL4, ST3GAL5, STAG1, STAG2, STAM, STAP2, STARD3, STARD3NL, STARD4, STARD5, STARD9,
STAT1, STAT3, STAU1, STAU2, STEAP1, STEAP2, STIL, STIM1, STIM2, STK10, STK11, STK17A, STK17B, STK24, STK32C, STMP1, STN1, STOML2, STPG1, STPG2, STPG4, STRAP, STRBP, STRIP1, STRN3,
STT3A, STX16, STX16-NPEPL1, STX17, STX18, STX2, STX3, STX6, STXBP2, STXBP5, STXBP6, STYK1, STYX, STYXL1, SUB1, SUCLA2, SUCLG1, SUDS3, SUFU, SUGCT, SUGP2, SUGT1, SULF2, SUMF1, SUMF2,
SUMO2, SUN1, SUN2, SUPT20H, SUPT4H1, SUPT5H, SUPT7L, SUZ12, SVBP, SVIL, SVIP, SWT1, SYCE2, SYF2, SYMPK, SYN2, SYNCRIP, SYNE1, SYNE3, SYNGAP1, SYNGR4, SYNRG, SYP, SYPL1, SYT12,
SYT7, SYT8, SYTL2, SZRD1, TAB1, TAB2, TACC2, TACO1, TAF1D, TAF3, TAF5, TAF5L, TAF6L, TAFA2, TAMM41, TANC1, TANGO2, TAOK1, TAOK2, TAP1, TAP2, TARBP2, TARS2, TASOR2, TATDN3,
TAX1BP3, TBC1D13, TBC1D14, TBC1D15, TBC1D19, TBC1D2, TBC1D22A, TBC1D23, TBC1D25, TBC1D30, TBC1D31, TBC1D32, TBC1D4, TBC1D5, TBC1D8, TBCA, TBCE, TBCEL, TBL1X, TBL1XR1, TBL3, TBPL1, TBX1, TBX10, TBX18,
TBX6, TBXAS1, TC2N, TCEA1, TCERG1, TCF12, TCF25, TCF3, TCF7L1, TCIRG1, TCOF1, TCTN1, TDP2, TDRD3, TDRD7, TEAD1, TEAD4, TECPR2, TEFM, TENT4A, TENT4B, TENT5A, TERF2, TESC, TEX2,
TEX264, TEX51, TEX9, TFAP4, TFDP1, TFG, TGFA, TGFBR2, TGFBR3L, TGIF1, TGOLN2, THAP10, THAP4, THAP6, THAP7, THBS2, THEM4, THEM6, THOC1, THOC3, THOC5, THRAP3, THRB, THUMPD1, THUMPD3,
TICAM1, TIE1, TIGD4, TIGD6, TIMCC, TIMELESS, TIMM13, TIMM17A, TIMM21, TIMM22, TIMM23, TIMM23B, TIMM8B, TIMMDC1, TINCR, TINF2, TIPARP, TIPIN, TIRAP, TJP2, TJP3, TK1, TKT, TLCD1, TLCD5,
TLE1, TLE3, TLE5, TLL2, TLNRD1, TLR5, TM2D3, TM7SF2, TM9SF1, TM9SF2, TMBIM4, TMCC1, TMED1, TMED9, TMEM102, TMEM106B, TMEM106C, TMEM115, TMEM116, TMEM121, TMEM121B, TMEM126A, TMEM128, TMEM131, TMEM132A,
TMEM134, TMEM135, TMEM143, TMEM14A, TMEM14B, TMEM160, TMEM161B, TMEM164, TMEM167B, TMEM170A, TMEM170B, TMEM175, TMEM177, TMEM179B, TMEM18, TMEM181, TMEM182, TMEM184A, TMEM184B, TMEM184C, TMEM222, TMEM223, TMEM242, TMEM245, TMEM248,
TMEM250, TMEM258, TMEM260, TMEM263, TMEM266, TMEM268, TMEM35B, TMEM39A, TMEM41A, TMEM42, TMEM43, TMEM50B, TMEM52, TMEM54, TMEM60, TMEM62, TMEM64, TMEM67, TMEM70, TMEM79, TMEM87A, TMOD3, TMTC4, TMUB2, TMX1,
TMX2, TMX3, TNFRSF10B, TNFRSF11A, TNIP2, TNNT1, TNPO1, TNPO3, TNRC18, TNRC6C, TOB2, TOE1, TOGARAM1, TOLLIP, TOMM20L, TOMM22, TOMM5, TOMM7, TOP1, TOP3B, TOPBP1, TOR1AIP1, TP53, TPD52, TPD52L2,
TPK1, TPM1, TPP1, TPP2, TPR, TPRA1, TPRKB, TPRN, TPST1, TRA2B, TRABD, TRADD, TRAF4, TRAF6, TRAFD1, TRAK1, TRAPPC1, TRAPPC2L, TRAPPC4, TRAPPC8, TRAPPC9, TRDMT1, TREX2, TRIAP1, TRIB1,
TRIB3, TRIM2, TRIM24, TRIM26, TRIM3, TRIM33, TRIM36, TRIM39, TRIM41, TRIM46, TRIM47, TRIM50, TRIM52, TRIM56, TRIM59, TRIP10, TRIP12, TRIP13, TRMT10A, TRMT10B, TRMT1L, TRMT44, TRMU, TRNAU1AP, TRNP1,
TRPM7, TRPT1, TRUB1, TRUB2, TSC22D1, TSC22D2, TSC22D4, TSEN34, TSEN54, TSG101, TSLIG1, TSLIG3C, TSN, TSNARE1, TSPAN10, TSPAN14, TSPAN16, TSPAN4, TSR2, TSR3, TSSC4, TSSK6, TST, TSTD3P, TTBK2,
TTC1, TTC13, TTC16, TTC19, TTC32, TTC33, TTC4, TTC9C, TTF1, TTI2, TTL, TTLL11, TTLL12, TTLL4, TUBA1C, TUBA4A, TUBB2A, TUBB4B, TUBE1, TUBG2, TUBGCP2, TUBGCP3, TUBGCP5, TULP2, TULP3,
TULP4, TUT1, TUT4, TUT7, TVP23B, TVP23C, TXLNA, TXN2, TXNDC12, TXNDC5, TXNDC9, TXNIP, TXNL1, TXNL4A, TYMP, TYW2, TYW3, TYW5, U2AF1, U2AF2, U2SURP, UACA, UBA5, UBA6, UBALD2,
UBAP1, UBC, UBE2B, UBE2D1, UBE2D2, UBE2D3, UBE2E1, UBE2F, UBE2H, UBE2J2, UBE2L3, UBE2Q1, UBE2R2, UBE2S, UBE2T, UBE2V2, UBE2W, UBE2Z, UBE3A, UBE3D, UBE4B, UBL3, UBL5, UBN2, UBOX5,
UBQLN1, UBR1, UBR3, UBR4, UBR5, UBR7, UBTD1, UBXN10, UBXN2A, UCHL3, UCK2, UFSP2, UGDH, UGP2, UGT8, UHRF1, ULBP2, ULBP3, ULK3, UNC50, UNC5A, UNK, UNKL, UPF2, UPF3A,
UPK3BL1, UPP1, UPP2, UQCC1, UQCC4, UQCC5, UQCC6, UQCRC2, UQCRQ, URB1, URB2, URGCP, USF2, USP1, USP12, USP15, USP22, USP24, USP25, USP27X, USP28, USP3, USP30, USP32, USP34,
USP35, USP36, USP38, USP4, USP42, USP48, USP5, USP8, USPL1, UTP11, UTP18, UTP25, UTP4, UVRAG, UVSSA, VAMP3, VAMP4, VAMP8, VAPA, VAPB, VARS1, VARS2, VAV2, VCF2, VCL,
VCPKMT, VDAC1, VDAC2, VDAC3, VEGFA, VEZF1, VGLL3, VILL, VIRMA, VMA22, VMP1, VOPP1, VPS13D, VPS16, VPS26A, VPS26C, VPS29, VPS33A, VPS36, VPS37B, VPS37D, VPS39, VPS4A, VPS51, VPS54,
VPS72, VPS8, VPS9D1, VRK1, VRK2, VSIG10L, VSIG8, VSNL1, VWA5B2, VWA8, WARS1, WASF2, WASHC2A, WASHC2C, WASHC4, WASL, WBP1, WBP1L, WBP2, WBP4, WDCP, WDFY2, WDPCP, WDR11, WDR18,
WDR20, WDR24, WDR25, WDR26, WDR27, WDR31, WDR35, WDR36, WDR37, WDR4, WDR45B, WDR48, WDR5, WDR53, WDR54, WDR55, WDR6, WDR7, WDR74, WDR81, WDR82, WDR90, WDTC1, WEE1, WFDC3,
WFS1, WIPF2, WIPI2, WIZ, WNK1, WNK4, WNT10A, WNT11, WNT2B, WNT5B, WRAP53, WRN, WRNIP1, WSB1, WSB2, WSCD1, WWC1, WWOX, WWP1, XPNPEP1, XPO1, XPO7, XPOT, XRCC2, XRCC6,
XTBD1, XXYLT1, XYLB, XYLT2, YAF2, YARS1, YBEY, YBX1, YDJC, YEATS4, YIF1B, YJU2B, YLPM1, YME1L1, YOD1, YTHDC1, YTHDF1, YTHDF2, YWHAB, YWHAE, YWHAG, YWHAH, YWHAQ, YWHAZ, ZBED1,
ZBED8L, ZBTB1, ZBTB11, ZBTB2, ZBTB21, ZBTB25, ZBTB26, ZBTB35, ZBTB40, ZBTB41, ZBTB44, ZBTB45, ZBTB5, ZC2HC1C, ZC3H12A, ZC3H13, ZC3H15, ZC3H3, ZC3H4, ZC3H7A, ZCCHC10, ZCCHC2, ZCCHC24, ZCCHC7, ZCRB1,
ZCWPW1, ZDHHC11, ZDHHC3, ZDHHC4, ZDHHC5, ZEB1, ZER1, ZFAND1, ZFAND4, ZFAND5, ZFP36, ZFP36L1, ZFP62, ZFP69B, ZFP91, ZFP91-CNTF, ZFR, ZFTRAF1, ZFYVE1, ZFYVE16, ZFYVE27, ZFYVE28, ZFYVE9, ZGPAT, ZHX1,
ZHX1-C8orf76, ZHX2, ZIC2, ZMAT2, ZMAT3, ZMIZ1, ZMIZ2, ZMPSTE24, ZMYM2, ZMYM5, ZNF10, ZNF112, ZNF12, ZNF133, ZNF146, ZNF148, ZNF165, ZNF169, ZNF180, ZNF181, ZNF212, ZNF221, ZNF23, ZNF230, ZNF248,
ZNF250, ZNF276, ZNF277, ZNF280B, ZNF280C, ZNF280D, ZNF282, ZNF286A, ZNF292, ZNF3, ZNF32, ZNF324, ZNF326, ZNF34, ZNF343, ZNF395, ZNF398, ZNF408, ZNF410, ZNF414, ZNF425, ZNF426, ZNF442, ZNF444, ZNF446,
ZNF460, ZNF48, ZNF490, ZNF497, ZNF501, ZNF503, ZNF511, ZNF511-PRAP1, ZNF512, ZNF518A, ZNF528, ZNF549, ZNF552, ZNF555, ZNF561, ZNF562, ZNF565, ZNF57, ZNF579, ZNF580, ZNF581, ZNF583, ZNF584, ZNF587B, ZNF593,
ZNF594, ZNF596, ZNF609, ZNF618, ZNF621, ZNF641, ZNF644, ZNF649, ZNF654, ZNF662, ZNF664, ZNF669, ZNF687, ZNF692, ZNF696, ZNF7, ZNF701, ZNF703, ZNF706, ZNF709, ZNF710, ZNF721, ZNF740, ZNF746, ZNF749,
ZNF77, ZNF770, ZNF775, ZNF791, ZNF792, ZNF800, ZNF821, ZNF823, ZNF830, ZNF843, ZNF845, ZNF846, ZNF862, ZNF891, ZNFX1, ZNHIT3, ZNHIT6, ZNRD2, ZNRF2, ZP3, ZSCAN25, ZSCAN30, ZSCAN31, ZSCAN9, ZSWIM6,
ZSWIM7, ZSWIM9, ZYX, ZZEF1, ZZZ3

Transcription factor: HINFP (histone H4 transcription factor)
